increased circulating leptin level
Rattus norvegicus, Rat Genome Database, Mammalian Phenotype annotations

greater than the normal blood concentration of the peptide hormone secreted by white adipocytes and believed to regulate food intake and energy balance

Identifier: MP:0005669
Synonyms: hyperleptinaemia
Parent terms: is a abnormal circulating leptin level; is a increased circulating hormone level

Genes whose perturbation gives this phenotype (5):
- Adcy3 (adenylate cyclase 3): PMID:40492272
- Fabp4 (fatty acid binding protein 4): PMID:14724732
- Ldlr (low density lipoprotein receptor): PMID:28469073
- Lepr (leptin receptor): PMID:9032111; PMID:27465994
- Mc4r (melanocortin 4 receptor): PMID:24400148; PMID:21527895
